Organism: Homo sapiens
Source: miEAA, miRTarBase mature

microRNAs (1):
hsa-miR-193b-3p

microRNA set: ITPKA
